Organism: Homo sapiens
Source: ChEA3 tissue library, heart
Content: genes co-expressed with the factor in samples of this tissue

Co-expressed genes (300):
RAMP3 VN1R93P CEACAM3 CLDN5 GPX3 COX4I2 CD300LF HTRA3 MS4A6E CD52 TCF15 SCARA5 HIGD1B GSN KIR3DL1 RNASE1 GZMH CFD SOX18 G0S2 TMEM273 VEGFD VIT IGHV3-72 KANK3
TRIM51JP TRAT1 FCN2 S1PR4 C1QA MB FAM187B SHISA8 PRELP TRGV10 CIMAP1B IGLV3-10 SIRPG NKG7 TNFSF12 GJA4 CCL13 NHERF2 TNFRSF4 PLA2G2A SH2D1A CTSG LHX6 IFI27 TCAP
GPIHBP1 AVPR2 SCN4B CIMIP2C CAPN11 HLA-DRA CHRD FGFBP2 PTCHD3 NRN1 PTGDS GNA15 PRSS36 FCRL6 TRGC1 CCN5 SERPING1 CHADL DOK2 ACKR1 SPARCL1 RP11-132A1.6 TYMP KLRF1 RPSAP22
XCL2 CLEC3B TPSAB1 MT-ND3 RP11-386I14.2 IGLV3-19 CMA1 IGKV1D-8 FAM167B IGHV6-1 HVCN1 IGLV2-8 POU1F1 MTND2P31 CST3 PTTG2 TACC1P1 S100A1 ADH1B GIMAP1-GIMAP5 MTND2P13 RP11-813P10.2 CCL14 CCL19 MTND1P2
APOD TRGC2 IGKV1-9 CD300LG IGLJ3 LAPTM5 CST7 ADIG NCF1C HLA-DMA TMEM150B KIR2DS1 CES1 AC009237.5 FHL5 TRBV6-6 TRBV6-5 C1QB CNBD1 ESAM AGT HLA-B NENF MSRB2 TCN2
IGHV3-7 CLEC4GP1 FAM162B LCN1P1 MTATP6P1 SEMA3G AQP1 PLA2G5 BATF SPMIP10 FATE1 DPT HLA-DPA1 IGHV2-70 GNLY OR7C1 SOD3 GZMB CTD-3187F8.6 CHCHD10 CCL23 PEBP4 CD74 DIPK2B MRPL41
LRRC25 MTCO3P5 AIF1 IGLV10-54 HSPA12B PGBP IL2RG KRT27 IRF5 CD8B PLA2G2F IGLC7 TIMP4 PLIN4 TPSB2 NLRP6 TDRD10 ELOBP3 MFNG CLEC4G CPA3 CLEC10A RP11-33I11.3 RP11-126O22.1 PLAAT2
MT-CO3 A2M CPTP CD79B CD34 C1orf115 FCGR3A KLRC3 CTSH RERGL CES5A NAT8B GNGT2 CD300LB RBP7 MARCO ABTB1 PDGFRL KRTAP13-4 CX3CL1 PHB1P20 PLPP7 HLA-DRB3 EGFL7 HEYL
GIMAP7 IGHV4-28 IGHV1OR15-1 RP11-294C11.4 MRGPRX2 CH17-262H11.1 RP11-1134I14.4 PERM1 NR1H3 GPR174 FGR MGLL PDE2A RILP ANKRD9 PTPRCAP CKM GPT CISD3 IGHV3-43 DLL1 NDUFA8 FABP4 SLCO2B1 CD8A
RAPGEF3 CD200R1 COQ8A IGKV2-28 DCN CXCR1 ARHGAP27 NOD2 ADRB1 C1QC SLAMF8 MTND1P15 RP4-560B9.5 SLC9A3P3 AC073464.4 ZNF524 TEX46 CD5L NEUROG3 NAMPTP3 C5orf58 NDUFB2 RP5-828K20.1 CTSLP8 RP5-1052I5.2
PROK2 COXFA4 TRBV19 COX14 FUT7 C1orf162 MARCHF2 TINAGL1 IGKV1-17 MTCYBP13 NDUFA1 CD53 MT-CYB PRADC1 CTB-31N19.2 TIPE2 CABP1 PMP22 AMMECR1LP1 CLECL1 AZGP1 RP11-126O22.2 KRT72 CBX7 LRRC10B
TNFRSF14 NDUFAB1 FP325317.1 ITIH5 SERPINF1 ECRG4 PLAAT4 IGHV3-73 RP11-561N12.1 HADHB AP000445.1 TAMALIN AC255093.2 CHEK2P4 ARHGEF15 RP11-15E1.6 CHPT1 CD36 RNASE11 IGLJ2 CLEC14A CYP4B1 PTH AC006026.12 CLEC4A

Transcription factor: DBX2 (developing brain homeobox 2)
